Oguchi disease ORPHA:75382
Homo sapiens, Enrichr library Orphanet Augmented 2021

Set type: genes associated with a disease
Resource: http://www.orphadata.org/

Genes (102):
AC073065, AIPL1, ASB3, ASTN2, ATP1A4, C2orf92, C4orf36, CA5A, CABP4, CACNA1A, CATSPER2, CATSPERG, CCDC122, CCDC30, CFAP54, CFAP92, CFAP97D1, CNGB1, CPLX4, CRX, CYB5R5, DEFB119, EFCAB12, EYS, FAM227A,
FAM228B, GALR1, GDPGP1, GNRHR2, GRK1, GRM6, GSG1, GYG2P1, HNRNPA1P54, HTN1, KCNB1, KCNG4, KCNJ14, KIAA1328, KIF6, KIR3DX1, KPNA5, LINC02898, LRIT1, LRRC57, MAB21L3, MCF2L2, MGAT4C, MIPOL1, MRPS17P1,
NOPCHAP1, NPFFR1, NPVF, OLA1P3, OPN1LW, OPRD1, OR7D2, PCDHA4, PCDHB1, PDE6A, PGBD4, PGM5P2, PLEKHD1, PPIAL4G, PPP5D1P, RAX2, RD3, REXO1L1P, RGR, RHO, RNFT2, RP1L1, RPAP2, SAG, SAMD7,
SEPTIN7P2, SLC14A2, SLC35E3, SLC4A5, SPINK9, SUZ12P1, TAF1L, TCF23, TMEM212, TMEM78, TRIM72, UNC80, VWA5B1, WDPCP, YWHAQP5, ZBTB8B, ZC3H11D, ZNF19, ZNF26, ZNF382, ZNF527, ZNF556, ZNF665, ZNF713, ZNF774,
ZNF793, ZNF891
